Organism: Homo sapiens
Source: miEAA, miRPathDB GO Biological process mature

microRNAs (1):
- hsa-miR-200c-3p

microRNA set: negative regulation of insulin receptor signaling pathway
